Organism: Homo sapiens
Source: Gene Ontology annotations
Aspect: biological process
Evidence codes: ISS sequence or structural similarity

Genes annotated directly (1):
- PLA2R1 (phospholipase A2 receptor 1): involved in, ISS

GO term: negative regulation of arachidonate secretion
Any process that stops, prevents or reduces the frequency, rate or extent of arachidonic acid secretion.
Identifier: GO:1900139
Synonyms: down regulation of arachidonic acid secretion; down-regulation of arachidonic acid secretion; downregulation of arachidonic acid secretion; negative regulation of arachidonic acid secretion
Parent terms: is a negative regulation of icosanoid secretion; is a regulation of arachidonate secretion
Regulates: negatively regulates arachidonate secretion
